# Elevated expression in Microglia (cell type) (part 1 of 2)

Organism: Homo sapiens
Source: Human Protein Atlas

Genes (1013):
- IL17RC: (cell type enhanced, 6.3 nCPM)
- RNF229: (cell type enhanced, 5.7 nCPM)
- TM9SF1: (group enriched, 7.4 nCPM)
- MED18: (cell type enhanced, 2.4 nCPM)
- ZNRF2: (cell type enhanced, 410.2 nCPM)
- NFATC2: (cell type enhanced, 316.3 nCPM)
- IL10RA (interleukin 10 receptor subunit alpha): (cell type enhanced, 94.5 nCPM)
- RTTN: (cell type enriched, 746.1 nCPM)
- PPAN: (group enriched, 7.5 nCPM)
- BNC2: (cell type enhanced, 767.8 nCPM)
- NLGN4Y: (cell type enhanced, 257.6 nCPM)
- STN1: (cell type enhanced, 20.1 nCPM)
- RXRB: (cell type enhanced, 14.3 nCPM)
- BORCS7: (cell type enhanced, 17.5 nCPM)
- SLC33A1: (cell type enhanced, 37.3 nCPM)
- GPSM3: (cell type enhanced, 32.0 nCPM)
- MAP4K4 (mitogen-activated protein kinase kinase kinase kinase 4): (cell type enhanced, 1110.6 nCPM)
- TNFRSF11A: (cell type enhanced, 42.6 nCPM)
- MERTK: (cell type enhanced, 378.9 nCPM)
- RBM14: (group enriched, 59.9 nCPM)
- AMT: (cell type enhanced, 8.8 nCPM)
- EXOSC4: (cell type enhanced, 3.2 nCPM)
- SLC25A26: (cell type enhanced, 87.0 nCPM)
- ZNF436: (cell type enhanced, 2.5 nCPM)
- IGSF10: (cell type enhanced, 43.9 nCPM)
- CLN8: (cell type enhanced, 4.1 nCPM)
- RBM34: (cell type enhanced, 37.0 nCPM)
- KCNK13: (cell type enhanced, 266.2 nCPM)
- TMEM255B (transmembrane protein 255B): (cell type enhanced, 23.1 nCPM)
- SCAMP3: (cell type enhanced, 20.9 nCPM)
- AS3MT: (cell type enhanced, 3.3 nCPM)
- SORL1: (cell type enhanced, 2068.7 nCPM)
- CD300LF: (cell type enhanced, 20.1 nCPM)
- TMEM106A: (cell type enhanced, 69.4 nCPM)
- ZNF354A: (cell type enhanced, 27.0 nCPM)
- MEF2C: (cell type enhanced, 2881.3 nCPM)
- HS3ST4 (heparan sulfate-glucosamine 3-sulfotransferase 4): (group enriched, 1017.5 nCPM)
- PEX26: (cell type enhanced, 23.3 nCPM)
- MRPS12: (cell type enhanced, 4.1 nCPM)
- ZNF443: (cell type enhanced, 3.1 nCPM)
- FGD3: (cell type enhanced, 84.4 nCPM)
- LPAR5: (cell type enhanced, 119.7 nCPM)
- SLC52A2: (cell type enhanced, 6.8 nCPM)
- NAIP: (cell type enhanced, 28.0 nCPM)
- B3GNT5: (cell type enhanced, 316.1 nCPM)
- OSCAR: (cell type enhanced, 20.7 nCPM)
- NOMO3: (cell type enhanced, 10.1 nCPM)
- PALD1: (cell type enhanced, 580.6 nCPM)
- HSPA1L: (cell type enhanced, 1.7 nCPM)
- TBCE: (cell type enhanced, 1.3 nCPM)
- ARHGAP31: (cell type enhanced, 258.6 nCPM)
- PSMA6: (group enriched, 45.3 nCPM)
- OTUD1: (cell type enhanced, 33.7 nCPM)
- DDX51: (cell type enhanced, 8.5 nCPM)
- TSEN34: (cell type enhanced, 6.4 nCPM)
- ANGEL1: (cell type enhanced, 84.6 nCPM)
- TIGD5: (cell type enhanced, 2.3 nCPM)
- PILRB: (cell type enhanced, 39.3 nCPM)
- PLAG1 (PLAG1 zinc finger): (cell type enhanced, 124.5 nCPM)
- EDA2R: (cell type enhanced, 20.7 nCPM)
- A1BG: (cell type enhanced, 4.9 nCPM)
- CBY3: (cell type enhanced, 1.6 nCPM)
- FGF20: (cell type enriched, 76.4 nCPM)
- SPRED1: (cell type enhanced, 698.3 nCPM)
- RABGEF1: (group enriched, 146.2 nCPM)
- C1QA (complement C1q A chain): (group enriched, 131.3 nCPM)
- PPP1R18: (group enriched, 43.3 nCPM)
- IL6ST: (cell type enhanced, 759.0 nCPM)
- IFI44L: (cell type enhanced, 143.9 nCPM)
- RNF166: (cell type enhanced, 65.4 nCPM)
- TREX1: (cell type enhanced, 10.2 nCPM)
- FRMD4A: (cell type enhanced, 6042.4 nCPM)
- MGAT4A: (cell type enhanced, 851.4 nCPM)
- JAK2: (cell type enhanced, 371.0 nCPM)
- SP140: (cell type enhanced, 106.4 nCPM)
- SLC43A2: (cell type enhanced, 72.4 nCPM)
- BMP2K: (cell type enhanced, 1141.1 nCPM)
- STX16: (group enriched, 50.1 nCPM)
- OLR1: (group enriched, 441.5 nCPM)
- PLA2G15: (cell type enhanced, 63.6 nCPM)
- EEIG2: (cell type enhanced, 190.0 nCPM)
- SPNS3: (cell type enhanced, 22.8 nCPM)
- UBE2F: (cell type enhanced, 84.9 nCPM)
- TVP23C: (group enriched, 72.3 nCPM)
- RHOA: (cell type enhanced, 107.5 nCPM)
- ATP6V0C: (cell type enhanced, 83.4 nCPM)
- MAP4K1: (cell type enhanced, 18.2 nCPM)
- TEN1: (cell type enhanced, 4.0 nCPM)
- FIRRM: (cell type enhanced, 78.1 nCPM)
- SYNDIG1: (cell type enriched, 2387.0 nCPM)
- UNC119: (cell type enhanced, 9.9 nCPM)
- RASA3: (cell type enhanced, 152.6 nCPM)
- FAM149A: (cell type enhanced, 619.6 nCPM)
- ZNF223: (group enriched, 6.9 nCPM)
- SENP3: (group enriched, 15.7 nCPM)
- ENTREP3: (cell type enhanced, 4.8 nCPM)
- MEMO1: (group enriched, 409.4 nCPM)
- CX3CR1: (cell type enriched, 936.8 nCPM)
- CPED1: (group enriched, 752.7 nCPM)
- ARSB (arylsulfatase B): (cell type enhanced, 145.3 nCPM)
- MAML1 (mastermind like transcriptional coactivator 1): (cell type enhanced, 38.6 nCPM)
- C1QTNF3: (cell type enhanced, 8.1 nCPM)
- IRF9: (cell type enhanced, 50.2 nCPM)
- ST6GALNAC6 (ST6 N-acetylgalactosaminide alpha-2,6-sialyltransferase 6): (cell type enhanced, 10.7 nCPM)
- RASAL3: (cell type enhanced, 60.6 nCPM)
- CMTM1: (cell type enhanced, 29.8 nCPM)
- ZNF780A: (cell type enhanced, 16.7 nCPM)
- DISP1: (cell type enhanced, 606.3 nCPM)
- CRK: (cell type enhanced, 70.8 nCPM)
- S100Z: (cell type enhanced, 224.3 nCPM)
- PTAFR: (cell type enhanced, 114.8 nCPM)
- H3C4: (cell type enriched, 1.5 nCPM)
- ZNF502: (cell type enhanced, 5.7 nCPM)
- PIK3AP1: (cell type enhanced, 242.8 nCPM)
- SELPLG: (cell type enhanced, 140.9 nCPM)
- TNNI3K: (cell type enhanced, 25.8 nCPM)
- VENTX (VENT homeobox): (group enriched, 5.9 nCPM)
- KBTBD12: (cell type enhanced, 291.2 nCPM)
- TIMM22: (cell type enhanced, 9.2 nCPM)
- EPSTI1: (cell type enhanced, 171.0 nCPM)
- PLCG2: (cell type enhanced, 346.3 nCPM)
- CLN3: (cell type enhanced, 21.3 nCPM)
- VASH1: (cell type enhanced, 225.7 nCPM)
- EIF3C: (cell type enhanced, 15.8 nCPM)
- PANK4 (pantothenate kinase 4 (inactive)): (cell type enhanced, 4.7 nCPM)
- ATM: (cell type enhanced, 697.0 nCPM)
- RAB43: (cell type enhanced, 19.7 nCPM)
- IRF5: (cell type enhanced, 50.6 nCPM)
- MANBA: (cell type enhanced, 413.5 nCPM)
- DHRS1: (cell type enhanced, 16.5 nCPM)
- SAPCD1 (suppressor APC domain containing 1): (cell type enhanced, 4.5 nCPM)
- QRICH1: (cell type enhanced, 48.1 nCPM)
- PIK3R2: (group enriched, 9.5 nCPM)
- TLN2: (cell type enhanced, 570.4 nCPM)
- MTHFD1L: (cell type enhanced, 648.4 nCPM)
- OXR1: (cell type enhanced, 1319.2 nCPM)
- RIGI: (cell type enhanced, 62.3 nCPM)
- DCAF11: (cell type enhanced, 13.5 nCPM)
- KIF26B (kinesin family member 26B): (cell type enhanced, 244.9 nCPM)
- GPR183: (cell type enhanced, 155.1 nCPM)
- HYPK: (group enriched, 13.7 nCPM)
- TRIM6: (cell type enhanced, 3.5 nCPM)
- GTF2H1: (cell type enhanced, 46.9 nCPM)
- INPP5D: (cell type enriched, 1021.1 nCPM)
- DEF6 (DEF6 guanine nucleotide exchange factor): (cell type enhanced, 92.7 nCPM)
- IL11RA: (cell type enhanced, 8.2 nCPM)
- H2AC7: (cell type enriched, 4.5 nCPM)
- LILRA2: (cell type enhanced, 34.6 nCPM)
- P2RY6: (cell type enhanced, 75.7 nCPM)
- MOAP1: (cell type enhanced, 10.7 nCPM)
- TSNAX: (group enriched, 81.9 nCPM)
- NUAK1: (cell type enhanced, 186.8 nCPM)
- TMEM265: (group enriched, 11.6 nCPM)
- CTDNEP1: (cell type enhanced, 20.1 nCPM)
- CSF1R (colony stimulating factor 1 receptor): (cell type enhanced, 701.8 nCPM)
- DOCK10: (cell type enhanced, 1041.2 nCPM)
- ZNF501: (cell type enhanced, 4.0 nCPM)
- ZKSCAN7: (cell type enhanced, 5.9 nCPM)
- TRAPPC12: (cell type enhanced, 110.1 nCPM)
- GOLGA8N: (cell type enhanced, 7.1 nCPM)
- BHLHE41: (cell type enhanced, 508.8 nCPM)
- CCL4L2 (C-C motif chemokine ligand 4 like 2): (cell type enhanced, 12.3 nCPM)
- LSM14A: (cell type enhanced, 180.8 nCPM)
- PBX2: (cell type enhanced, 23.6 nCPM)
- SUCNR1: (cell type enhanced, 34.1 nCPM)
- TOP3A: (cell type enhanced, 16.8 nCPM)
- TWIST2 (twist family bHLH transcription factor 2): (cell type enhanced, 24.2 nCPM)
- PSRC1: (cell type enhanced, 22.2 nCPM)
- BATF3: (cell type enhanced, 25.5 nCPM)
- SUSD3: (cell type enhanced, 101.4 nCPM)
- ENSG00000285953: (cell type enhanced, 5.6 nCPM)
- HSPBAP1: (cell type enhanced, 153.5 nCPM)
- KHDRBS3: (cell type enhanced, 873.7 nCPM)
- APBA2: (cell type enhanced, 90.8 nCPM)
- CRLS1: (cell type enhanced, 47.1 nCPM)
- ZNF514: (cell type enhanced, 13.0 nCPM)
- MED20: (cell type enhanced, 3.0 nCPM)
- XKR6 (XK related 6): (cell type enhanced, 188.6 nCPM)
- JMJD7: (cell type enhanced, 4.0 nCPM)
- GIMAP5: (cell type enhanced, 21.4 nCPM)
- DDX39B: (group enriched, 79.2 nCPM)
- SLC35D2: (cell type enhanced, 67.2 nCPM)
- RAB4B: (group enriched, 37.0 nCPM)
- LRMDA: (cell type enhanced, 4340.8 nCPM)
- NUP160: (cell type enhanced, 62.9 nCPM)
- OR52K1: (cell type enriched, 6.6 nCPM)
- TASL: (cell type enhanced, 35.4 nCPM)
- SLC1A3: (cell type enhanced, 1556.7 nCPM)
- PDCD1LG2: (cell type enhanced, 30.6 nCPM)
- SLC35G2 (solute carrier family 35 member G2): (cell type enhanced, 70.6 nCPM)
- CARD11: (cell type enhanced, 205.8 nCPM)
- C1GALT1C1 (C1GALT1 specific chaperone 1): (cell type enhanced, 9.2 nCPM)
- ARHGAP27: (cell type enhanced, 77.8 nCPM)
- PLA2G4A: (cell type enhanced, 306.8 nCPM)
- APBA1: (cell type enhanced, 244.4 nCPM)
- PRDM11: (cell type enhanced, 293.8 nCPM)
- IFRD1: (cell type enhanced, 83.4 nCPM)
- LSM2: (cell type enhanced, 13.0 nCPM)
- HECTD2: (cell type enhanced, 166.8 nCPM)
- PSMA1: (cell type enhanced, 375.5 nCPM)
- UBE2E2: (cell type enhanced, 1417.6 nCPM)
- ADCY7: (cell type enhanced, 185.4 nCPM)
- TIAM1: (cell type enhanced, 499.0 nCPM)
- HSPA1B (heat shock protein family A (Hsp70) member 1B): (group enriched, 551.8 nCPM)
- VPS52: (cell type enhanced, 23.3 nCPM)
- DOCK2: (cell type enhanced, 790.5 nCPM)
- H2BC8: (cell type enhanced, 20.7 nCPM)
- ARHGAP11A: (cell type enhanced, 2.1 nCPM)
- SSH1: (cell type enhanced, 234.5 nCPM)
- GPX1: (cell type enhanced, 235.1 nCPM)
- EFNA4: (cell type enhanced, 2.2 nCPM)
- CYP26C1 (cytochrome P450 family 26 subfamily C member 1): (cell type enhanced, 12.7 nCPM)
- P2RY12: (group enriched, 1602.7 nCPM)
- PIGS: (cell type enhanced, 14.7 nCPM)
- SLC17A9: (cell type enhanced, 14.8 nCPM)
- FAN1: (cell type enhanced, 33.0 nCPM)
- IRF8: (cell type enhanced, 182.7 nCPM)
- C3: (cell type enhanced, 649.7 nCPM)
- VARS2 (valyl-tRNA synthetase 2, mitochondrial): (cell type enhanced, 9.3 nCPM)
- PNMA5: (cell type enhanced, 11.4 nCPM)
- ST8SIA4: (cell type enhanced, 304.1 nCPM)
- RASGEF1C: (cell type enriched, 688.5 nCPM)
- ENSG00000249141: (cell type enhanced, 34.3 nCPM)
- IBTK: (cell type enhanced, 144.2 nCPM)
- PCK2: (cell type enhanced, 7.7 nCPM)
- PADI2: (cell type enhanced, 201.6 nCPM)
- CD300A: (cell type enhanced, 53.2 nCPM)
- CD84: (cell type enhanced, 180.1 nCPM)
- PTCHD4: (cell type enhanced, 76.9 nCPM)
- REXO4: (cell type enhanced, 15.6 nCPM)
- ITPK1: (cell type enhanced, 80.5 nCPM)
- CEACAM4: (cell type enhanced, 2.7 nCPM)
- VAV1: (cell type enhanced, 167.6 nCPM)
- ENSG00000259066: (cell type enhanced, 3.4 nCPM)
- SAMD9L: (cell type enhanced, 93.7 nCPM)
- TNFRSF13C: (group enriched, 71.0 nCPM)
- CLEC7A: (cell type enhanced, 220.6 nCPM)
- SAMD1: (cell type enhanced, 12.0 nCPM)
- PIK3R5: (cell type enhanced, 333.5 nCPM)
- FPGT: (cell type enhanced, 48.0 nCPM)
- ELMO1: (cell type enhanced, 1925.0 nCPM)
- ZNF816: (cell type enhanced, 4.8 nCPM)
- CD53: (cell type enhanced, 368.9 nCPM)
- CYFIP1: (cell type enriched, 1105.8 nCPM)
- ZYX: (cell type enhanced, 12.7 nCPM)
- IFI44: (cell type enhanced, 56.6 nCPM)
- ZNF251: (cell type enhanced, 51.8 nCPM)
- SYK: (cell type enhanced, 686.5 nCPM)
- RHBDF2: (cell type enhanced, 321.0 nCPM)
- LOXL3: (cell type enhanced, 83.6 nCPM)
- MCM8: (cell type enhanced, 7.7 nCPM)
- NDST2: (cell type enhanced, 3.0 nCPM)
- ZC3H11A: (group enriched, 101.8 nCPM)
- TRAF3IP3: (cell type enhanced, 137.5 nCPM)
- SH3KBP1: (cell type enhanced, 651.4 nCPM)
- KCNQ3 (potassium voltage-gated channel subfamily Q member 3): (cell type enhanced, 2144.3 nCPM)
- CD68: (cell type enhanced, 72.0 nCPM)
- CIDEB: (cell type enhanced, 3.5 nCPM)
- PRSS53: (cell type enhanced, 2.8 nCPM)
- ZNF710: (cell type enhanced, 539.9 nCPM)
- OR3A2: (cell type enhanced, 51.8 nCPM)
- GNB4: (cell type enhanced, 429.8 nCPM)
- MKNK1: (cell type enhanced, 365.3 nCPM)
- NSF: (cell type enhanced, 76.0 nCPM)
- EGFL8: (cell type enhanced, 4.9 nCPM)
- LPAR1: (cell type enhanced, 360.3 nCPM)
- TRIM27: (cell type enhanced, 62.6 nCPM)
- OXER1: (cell type enhanced, 4.3 nCPM)
- INO80B: (cell type enhanced, 4.2 nCPM)
- NLRP4: (cell type enhanced, 5.5 nCPM)
- OLFML3: (cell type enhanced, 67.5 nCPM)
- ZNF197: (cell type enhanced, 33.6 nCPM)
- ARL11 (ARF like GTPase 11): (cell type enhanced, 26.7 nCPM)
- ROGDI: (cell type enhanced, 12.6 nCPM)
- NICN1: (group enriched, 2.8 nCPM)
- MLXIP: (cell type enhanced, 105.6 nCPM)
- HPS5: (cell type enhanced, 38.0 nCPM)
- OGFRL1 (opioid growth factor receptor like 1): (cell type enhanced, 229.7 nCPM)
- RAP2A: (cell type enhanced, 124.3 nCPM)
- TMEM273: (cell type enhanced, 58.4 nCPM)
- ZC2HC1B: (cell type enhanced, 2.3 nCPM)
- SDCCAG8: (cell type enhanced, 729.4 nCPM)
- GOSR2: (cell type enhanced, 36.0 nCPM)
- CCDC125: (cell type enhanced, 63.0 nCPM)
- TMEM255A (transmembrane protein 255A): (cell type enhanced, 12.8 nCPM)
- ZNF410: (cell type enhanced, 33.9 nCPM)
- ATP2C1: (cell type enhanced, 540.8 nCPM)
- GASK1B: (cell type enhanced, 120.2 nCPM)
- NPHP3: (group enriched, 69.3 nCPM)
- ADAM28 (ADAM metallopeptidase domain 28): (cell type enhanced, 1136.4 nCPM)
- SGPL1: (cell type enhanced, 51.8 nCPM)
- PAG1: (cell type enhanced, 548.9 nCPM)
- TRIM39: (group enriched, 6.7 nCPM)
- TBC1D9B: (cell type enhanced, 46.2 nCPM)
- APOBEC3C: (cell type enhanced, 9.3 nCPM)
- PMF1: (cell type enhanced, 20.4 nCPM)
- SIGLEC8: (cell type enhanced, 57.4 nCPM)
- EML1: (cell type enhanced, 144.2 nCPM)
- KBTBD4: (cell type enhanced, 4.9 nCPM)
- LRRK1: (cell type enhanced, 643.8 nCPM)
- RSC1A1: (cell type enhanced, 1.3 nCPM)
- SLC7A7: (cell type enhanced, 83.1 nCPM)
- TMX2: (group enriched, 37.0 nCPM)
- FAR2: (cell type enhanced, 267.0 nCPM)
- DENND1C: (cell type enhanced, 26.4 nCPM)
- KAT6B: (cell type enhanced, 133.9 nCPM)
- DTX2: (cell type enhanced, 34.6 nCPM)
- HLA-DOB: (cell type enhanced, 1.1 nCPM)
- RTEL1: (cell type enhanced, 5.3 nCPM)
- DHRS9: (cell type enhanced, 113.7 nCPM)
- CLN5: (cell type enhanced, 6.1 nCPM)
- HLA-DMA: (cell type enhanced, 112.0 nCPM)
- ZEB2: (cell type enhanced, 1179.6 nCPM)
- RCSD1: (cell type enhanced, 389.0 nCPM)
- MORC1: (cell type enhanced, 59.6 nCPM)
- LPAR6: (cell type enhanced, 893.3 nCPM)
- ZNF852: (cell type enhanced, 9.6 nCPM)
- HPS3: (cell type enhanced, 159.9 nCPM)
- RIPK3: (cell type enhanced, 4.2 nCPM)
- NDE1: (cell type enhanced, 40.3 nCPM)
- TNFSF13: (cell type enhanced, 12.1 nCPM)
- LILRB4: (cell type enriched, 139.1 nCPM)
- ZNF780B: (cell type enhanced, 109.5 nCPM)
- PPFIA1: (cell type enhanced, 127.9 nCPM)
- DPEP2: (cell type enhanced, 28.9 nCPM)
- PARN: (cell type enhanced, 113.6 nCPM)
- ITGAX (integrin subunit alpha X): (cell type enhanced, 386.4 nCPM)
- SMIM35: (cell type enhanced, 129.7 nCPM)
- ARHGAP17: (cell type enhanced, 214.0 nCPM)
- KLHL5: (cell type enhanced, 371.0 nCPM)
- TTC7A: (cell type enhanced, 281.1 nCPM)
- CLEC17A: (group enriched, 35.1 nCPM)
- NIPSNAP3B (nipsnap homolog 3B): (cell type enhanced, 43.0 nCPM)
- DACT1: (cell type enhanced, 3.2 nCPM)
- H2BC7: (cell type enhanced, 16.4 nCPM)
- SIGLEC10 (sialic acid binding Ig like lectin 10): (cell type enhanced, 54.9 nCPM)
- OGFOD2: (cell type enhanced, 5.2 nCPM)
- ZNF559: (group enriched, 46.6 nCPM)
- PPM1B (protein phosphatase, Mg2+/Mn2+ dependent 1B): (cell type enhanced, 130.3 nCPM)
- SIRPB2: (cell type enhanced, 47.4 nCPM)
- MOB1B (MOB kinase activator 1B): (cell type enhanced, 274.4 nCPM)
- LTB4R (leukotriene B4 receptor): (cell type enhanced, 5.2 nCPM)
- CD274: (cell type enhanced, 30.2 nCPM)
- ZSWIM4: (cell type enhanced, 9.3 nCPM)
- ETV5: (cell type enhanced, 229.5 nCPM)
- ABCF2: (group enriched, 7.3 nCPM)
- CACNA1D: (cell type enhanced, 398.6 nCPM)
- NEU1: (cell type enhanced, 9.2 nCPM)
- C7orf25 (chromosome 7 open reading frame 25): (group enriched, 3.6 nCPM)
- ARHGAP25 (Rho GTPase activating protein 25): (cell type enhanced, 413.5 nCPM)
- SLC12A7: (cell type enhanced, 26.9 nCPM)
- MUC22: (group enriched, 5.3 nCPM)
- USP6NL: (cell type enhanced, 450.5 nCPM)
- MROH6: (cell type enhanced, 2.2 nCPM)
- GTF2H4: (cell type enhanced, 4.8 nCPM)
- PDE1B: (cell type enhanced, 17.3 nCPM)
- CMTR2: (cell type enhanced, 54.7 nCPM)
- MILR1 (mast cell immunoglobulin like receptor 1): (cell type enhanced, 77.4 nCPM)
- MRC2: (cell type enhanced, 154.2 nCPM)
- ZC3H12D (zinc finger CCCH-type containing 12D): (cell type enhanced, 14.9 nCPM)
- TNF: (cell type enriched, 7.8 nCPM)
- CPT1B: (cell type enhanced, 5.5 nCPM)
- RGL2 (ral guanine nucleotide dissociation stimulator like 2): (cell type enhanced, 48.0 nCPM)
- GARNL3 (GTPase activating Rap/RanGAP domain like 3): (cell type enhanced, 181.0 nCPM)
- SLC29A3: (cell type enhanced, 75.3 nCPM)
- H2AC25: (cell type enhanced, 10.9 nCPM)
- HTRA1: (cell type enhanced, 310.8 nCPM)
- VSIR: (cell type enhanced, 238.5 nCPM)
- CALML4 (calmodulin like 4): (cell type enhanced, 9.6 nCPM)
- H2BC26: (group enriched, 4.1 nCPM)
- MIS18BP1: (cell type enhanced, 315.4 nCPM)
- LY86: (cell type enhanced, 604.7 nCPM)
- HEXA: (cell type enhanced, 104.8 nCPM)
- PRR5: (cell type enhanced, 31.3 nCPM)
- TBC1D4: (cell type enhanced, 456.5 nCPM)
- TNFSF8: (cell type enhanced, 35.3 nCPM)
- VMA12: (cell type enhanced, 13.2 nCPM)
- MRM1: (cell type enhanced, 5.3 nCPM)
- ZNF222: (cell type enhanced, 1.7 nCPM)
- COL8A2: (cell type enhanced, 26.0 nCPM)
- KIF21B: (cell type enhanced, 33.7 nCPM)
- SMCR8: (cell type enhanced, 12.2 nCPM)
- APOBEC3D: (cell type enhanced, 1.7 nCPM)
- SPOUT1: (cell type enhanced, 8.3 nCPM)
- FMNL3: (cell type enriched, 566.6 nCPM)
- KCNJ5: (cell type enhanced, 19.8 nCPM)
- AMACR: (cell type enhanced, 13.7 nCPM)
- POLR3E: (cell type enhanced, 16.9 nCPM)
- HILPDA: (cell type enhanced, 3.6 nCPM)
- NRIP1: (cell type enhanced, 653.1 nCPM)
- GGTA1: (cell type enhanced, 175.3 nCPM)
- STAB1: (cell type enhanced, 53.2 nCPM)
- STIMATE: (cell type enhanced, 38.1 nCPM)
- RASL10A: (cell type enhanced, 15.0 nCPM)
- ST6GAL1: (cell type enhanced, 2267.8 nCPM)
- SPATA13: (cell type enhanced, 241.5 nCPM)
- TPP1: (cell type enhanced, 32.4 nCPM)
- DSCAM: (cell type enhanced, 1230.2 nCPM)
- SNX15: (cell type enhanced, 5.8 nCPM)
- ALDOA: (cell type enhanced, 42.5 nCPM)
- GAB2: (cell type enhanced, 774.7 nCPM)
- TIGD4: (cell type enhanced, 43.7 nCPM)
- ALOX5: (group enriched, 280.8 nCPM)
- CASP8AP2 (caspase 8 associated protein 2): (cell type enhanced, 49.8 nCPM)
- WDFY1: (cell type enhanced, 66.2 nCPM)
- CD86: (group enriched, 365.5 nCPM)
- AKT3 (AKT serine/threonine kinase 3): (cell type enhanced, 765.1 nCPM)
- KCNIP1: (cell type enhanced, 600.4 nCPM)
- TNFRSF6B: (cell type enhanced, 1.7 nCPM)
- TENM4: (cell type enhanced, 428.4 nCPM)
- AOAH: (cell type enhanced, 880.0 nCPM)
- RUNX2: (cell type enhanced, 449.9 nCPM)
- TGFBR1: (cell type enhanced, 420.0 nCPM)
- ARHGAP22: (cell type enriched, 1230.8 nCPM)
- TLR10: (group enriched, 92.3 nCPM)
- RASSF8: (cell type enhanced, 620.7 nCPM)
- WDR81: (cell type enhanced, 30.8 nCPM)
- HCK: (cell type enhanced, 233.8 nCPM)
- GLCE: (cell type enhanced, 195.9 nCPM)
- CRELD1: (cell type enhanced, 21.8 nCPM)
- NRN1L: (cell type enhanced, 1.1 nCPM)
- ZNF546: (cell type enhanced, 29.0 nCPM)
- COG5: (cell type enhanced, 315.5 nCPM)
- ITPR2: (cell type enhanced, 2534.3 nCPM)
- DOCK8: (cell type enhanced, 2809.4 nCPM)
- PIP4K2B: (cell type enhanced, 34.7 nCPM)
- DCAF15: (cell type enhanced, 19.4 nCPM)
- SLC9A9: (cell type enhanced, 1383.3 nCPM)
- SPATC1L: (cell type enhanced, 4.1 nCPM)
- SARNP: (cell type enhanced, 56.9 nCPM)
- ZNF85: (cell type enhanced, 19.2 nCPM)
- TFEC: (cell type enhanced, 237.4 nCPM)
- SCLY: (group enriched, 36.0 nCPM)
- P2RX7: (cell type enhanced, 151.5 nCPM)
- CHMP4A (charged multivesicular body protein 4A): (group enriched, 19.8 nCPM)
- SH3RF3: (cell type enhanced, 627.5 nCPM)
- TMEM156: (cell type enhanced, 394.1 nCPM)
- FAM78A: (cell type enhanced, 53.1 nCPM)
- HERC3: (cell type enhanced, 184.3 nCPM)
- PLXDC2 (plexin domain containing 2): (cell type enhanced, 7582.4 nCPM)
- PIK3CG: (cell type enhanced, 72.4 nCPM)
- CTSB: (cell type enhanced, 369.8 nCPM)
- ARRB2: (cell type enhanced, 149.9 nCPM)
- ZNF707: (cell type enhanced, 5.9 nCPM)
- ABHD16A: (group enriched, 20.5 nCPM)
- MAF: (cell type enhanced, 512.6 nCPM)
- DDX47: (cell type enhanced, 18.2 nCPM)
- SH3TC1 (SH3 domain and tetratricopeptide repeats 1): (cell type enhanced, 112.2 nCPM)
- NIPA2: (cell type enhanced, 46.7 nCPM)
- RFX1: (cell type enhanced, 24.0 nCPM)
- NFKBIL1: (cell type enhanced, 7.7 nCPM)
- RAD50: (group enriched, 76.8 nCPM)
- TMEM121B: (cell type enhanced, 6.3 nCPM)
- ZMAT3: (cell type enhanced, 169.2 nCPM)
- PTPRJ: (cell type enhanced, 975.6 nCPM)
- SLC25A51: (group enriched, 20.3 nCPM)
- HLA-E: (cell type enhanced, 148.7 nCPM)
- DOK1: (cell type enhanced, 33.3 nCPM)
- TUT1: (cell type enhanced, 2.9 nCPM)
- VPS53: (cell type enhanced, 110.4 nCPM)
- GIMAP1: (cell type enriched, 36.5 nCPM)
- HAUS7: (cell type enhanced, 8.4 nCPM)
- OSBPL11: (cell type enhanced, 185.9 nCPM)
- CHD1L: (cell type enhanced, 82.4 nCPM)
- JAZF1: (cell type enhanced, 758.5 nCPM)
- KCTD7: (cell type enhanced, 87.5 nCPM)
- CSGALNACT1: (cell type enhanced, 966.1 nCPM)
- BABAM1: (cell type enhanced, 20.2 nCPM)
- TBC1D22A: (cell type enhanced, 865.1 nCPM)
- RAPGEF6: (cell type enhanced, 527.9 nCPM)
- CCR1: (cell type enhanced, 38.8 nCPM)
- MICOS10: (cell type enhanced, 380.7 nCPM)
- MOSMO: (cell type enhanced, 87.0 nCPM)
- TMEM86A: (cell type enhanced, 12.4 nCPM)
- ATF6B: (cell type enhanced, 21.6 nCPM)
- ZNF23: (group enriched, 12.9 nCPM)
- ADCK2: (cell type enhanced, 10.6 nCPM)
- MSH5: (cell type enhanced, 16.3 nCPM)
- CTBS: (cell type enhanced, 64.6 nCPM)
- ULK2: (cell type enhanced, 134.8 nCPM)
- NLRP1: (cell type enhanced, 183.9 nCPM)
- GPC2: (cell type enhanced, 6.4 nCPM)
- DAGLB: (cell type enhanced, 97.6 nCPM)
- CIITA: (cell type enhanced, 213.7 nCPM)
- CARD8 (caspase recruitment domain family member 8): (cell type enhanced, 149.2 nCPM)
- LST1: (cell type enhanced, 150.9 nCPM)
- CCDC144A: (cell type enhanced, 24.9 nCPM)
- ARRDC5: (cell type enhanced, 23.4 nCPM)
- SLC37A2: (cell type enhanced, 40.6 nCPM)
- H2BC18: (cell type enhanced, 88.6 nCPM)
- DENND3: (cell type enhanced, 303.4 nCPM)
- TAL1 (TAL bHLH transcription factor 1, erythroid differentiation factor): (cell type enhanced, 159.2 nCPM)
- GPR34 (G protein-coupled receptor 34): (group enriched, 282.9 nCPM)
- CDK3: (cell type enhanced, 5.5 nCPM)
- GMIP: (cell type enhanced, 35.8 nCPM)
- MEF2B: (cell type enhanced, 14.8 nCPM)
- IPCEF1 (interaction protein for cytohesin exchange factors 1): (cell type enhanced, 58.3 nCPM)
- TMIGD3: (group enriched, 152.9 nCPM)
- IFNGR2: (cell type enhanced, 174.1 nCPM)
- CYRIB: (cell type enhanced, 1238.3 nCPM)
- ZNHIT3 (zinc finger HIT-type containing 3): (cell type enhanced, 12.2 nCPM)
- CEP170: (cell type enhanced, 465.0 nCPM)
- SLC25A32: (cell type enhanced, 52.1 nCPM)
- HAVCR2: (group enriched, 220.7 nCPM)
- STK32B: (cell type enhanced, 131.3 nCPM)
- SYNCRIP: (cell type enhanced, 74.4 nCPM)
- TICAM2: (cell type enhanced, 31.2 nCPM)
